Disease: Peritonitis, Tuberculous
Species: Homo sapiens
Database: DisGeNET, all sources
UMLS: C0041325
Class: Disease or Syndrome

Score below 0.1, mostly text-mined (14):
- ADA (adenosine deaminase)
- ALB (albumin)
- CEACAM5 (CEA cell adhesion molecule 5)
- CEACAM3 (CEA cell adhesion molecule 3)
- CEACAM7 (CEA cell adhesion molecule 7)
- ESAT (esterase activator)
- IFNG (interferon gamma)
- PSG2 (pregnancy specific beta-1-glycoprotein 2)
- TBP (TATA-box binding protein)
- TLR2 (toll like receptor 2)
- DERL2 (derlin 2)
- RHOF (ras homolog family member F, filopodia associated)
- RNF34 (ring finger protein 34)
- MUC16 (mucin 16, cell surface associated)
